Gene list: kdm4a
Species: Homo sapiens
Database: Harmonizome dataset GeneRIF Biological Term Annotations
Description: lysine (K)-specific demethylase 4A. This gene is a member of the Jumonji domain 2 (JMJD2) family and encodes a protein containing a JmjN domain, a JmjC domain, a JD2H domain, two TUDOR domains, and two PHD-type zinc fingers. This nuclear protein functions as a trimethylation-specific demethylase, converting specific trimethylated histone residues to the dimethylated form, and as a transcriptional repressor. [provided by RefSeq, Apr 2009] (NCBI Entrez Gene Database, 9682)
Set type: biological term
Association: gene-biological term associations from literature-supported statements describing functions of genes
Measurement: association by literature curation

Genes (2):
- FBXO22 (F-box protein 22)
- KDM4A (lysine demethylase 4A)
